protein mislocalized to cytoplasm during cellular response to hydrogen peroxide
Schizosaccharomyces pombe, PomBase single-locus phenotype annotations

A cell phenotype observed in the vegetative growth phase of the life cycle in which a protein that is not normally found in the cytoplasm is observed there, during a cellular response to hydrogen peroxide.

Identifier: FYPO:0001227
Synonyms: ectopic protein localization to cytoplasm during cellular response to hydrogen peroxide; protein mislocalised to cytoplasm during cellular response to hydrogen peroxide; protein mislocalized to cytoplasm during cellular response to H2O2; protein mislocalized to cytoplasm during cellular response to hydrogen peroxide during vegetative growth; protein mislocalized to cytoplasm in response to hydrogen peroxide
Parent terms: is a protein mislocalized to cytoplasm during vegetative growth

Genes whose perturbation gives this phenotype (2):
- sty1 (mitogen-activated protein kinase Sty1): sty1delta (deletion, microscopy) PMID:9585505
- pap1 (DNA-binding transcription factor, oxidative stress-responsive Pap1/Caf3): pap1-C278A (amino_acid_mutation, Not assayed or wild type, microscopy) PMID:12100563; pap1-C501A (amino_acid_mutation, Not assayed or wild type, microscopy) PMID:12100563
